Gene list: Cataract congenital dominant non nuclear
Species: Homo sapiens
Database: Enrichr library Rare Diseases AutoRIF Gene Lists
Set type: genes associated with a disease
Resource: https://amp.pharm.mssm.edu/geneshot/

Genes (50):
APC APCS BCOR BFSP1 BFSP2 BRD4 CHMP4B CRYAA CRYAB CRYBA1 CRYBA2 CRYBA4 CRYBB1 CRYBB2 CRYBB3 CRYGA CRYGB CRYGC CRYGD CRYGS EPHA2 FGFR1 FGFR2 FGFR3 FOXE3
FTL GJA3 GJA5 GJA8 GJB2 HFE HSF4 KIT LIM2 LORICRIN MAF MAFF MIP MOK MSX2 MYC NCOA6 PAX6 PITX3 REN TMEM114 TNP1 TWIST1 VIM WFS1
